# REM1

Organism: Homo sapiens
Source: miEAA, miRTarBase mature

microRNAs (2):
hsa-miR-335-5p, hsa-miR-19b-3p
